Organism: Homo sapiens
Source: Harmonizome dataset GO Biological Process Annotations 2025
Set type: biological process
Association: gene-biological process associations from curated gene annotations
Measurement: association by literature curation

Genes (8):
- NCAPD2 (non-SMC condensin I complex subunit D2)
- NCAPD3 (non-SMC condensin II complex subunit D3)
- NCAPG (non-SMC condensin I complex subunit G)
- NCAPG2 (non-SMC condensin II complex subunit G2)
- NCAPH (non-SMC condensin I complex subunit H)
- NCAPH2 (non-SMC condensin II complex subunit H2)
- RAB33B (RAB33B, member RAS oncogene family)
- SMC4 (structural maintenance of chromosomes 4)

Gene list: positive regulation of chromosome condensation
Link: http://amigo.geneontology.org/amigo/term/GO:1905821
